GO term: beta-lactamase activity
Species: Pseudomonas aeruginosa PAO1
Database: Gene Ontology annotations
Description: Catalysis of the reaction: a beta-lactam + H2O = a substituted beta-amino acid.
Identifier: GO:0008800
Parent terms: is a hydrolase activity, acting on carbon-nitrogen (but not peptide) bonds, in cyclic amides
Aspect: molecular function
Evidence codes: EXP inferred from experiment; IDA direct assay; IEA electronic annotation

Genes annotated directly (2):
- ampC (beta-lactamase): enables, EXP PMID:16251297; IEA
- PA5542 (hypothetical protein): enables, IDA PMID:25185138
